Gene set: Rod-cone Dystrophy
Species: Homo sapiens
Database: Enrichr library GeDiPNet 2023
Set type: genes associated with a disease
Resource: http://gedipnet.bicnirrh.res.in/

Genes (173):
ABCA4, ABHD12, ACOX1, ADGRV1, AHR, AIPL1, ALMS1, AP3B2, ARL2BP, ARL3, ARL6, ATXN2, BBIP1, BBS1, BBS10, BBS12, BBS2, BBS4, BBS5, BBS7, BBS9, BCS1L, BEST1, C1QTNF5, CA4,
CC2D2A, CCDC28B, CDH23, CDHR1, CEP19, CEP290, CERKL, CFAP410, CFAP418, CIB2, CLDN19, CLN3, CLRN1, CLRN1-AS1, CNGA1, CNGA3, CNGB1, COQ2, CRB1, CRX, CTSD, CWC27, DHDDS, DHX38, EXOSC2,
EYS, FAM161A, FDXR, FLVCR1, FSCN2, GATA3, GGCX, GUCA1B, HGSNAT, HMX1, HSPD1, IDH3B, IFT140, IFT172, IFT27, IFT54, IFT74, IMPDH1, IMPG2, IQCB1, KIAA0586, KIF5A, KIZ, KLHL7, LRAT,
MAK, MAPKAPK3, MERTK, MFRP, MKKS, MKS1, MT-ATP6, MT-ND1, MT-ND2, MT-ND3, MT-ND4, MT-ND5, MT-ND6, MT-TK, MT-TL1, MT-TV, MT-TW, MVK, MYO7A, NAGLU, NDUFA9, NEK2, NIPAL1, NPHP1, NPHP4,
NR2E3, NRL, OFD1, PANK2, PCARE, PCDH15, PDE6A, PDE6B, PDE6G, PDZD7, PEX1, PEX10, PEX11B, PEX12, PEX13, PEX14, PEX16, PEX19, PEX2, PEX26, PEX3, PEX5, PEX6, PEX7, PHF3,
PHYH, PIGX, PMM2, POGZ, PPP2R3C, PPT1, PRCD, PROM1, PRPF3, PRPF31, PRPF4, PRPF6, PRPF8, PRPH2, RBP3, REEP6, RGR, RHO, ROM1, RP1, RP2, RP9, RPE65, RPGR, RPGRIP1,
SAG, SCAPER, SDCCAG8, SEMA4A, SH2B1, SLC35A2, SLC7A14, SNRNP200, SRD5A3, TBCK, TMEM67, TOPORS, TTC8, TUB, TULP1, USH1C, USH1G, USH2A, WDR19, WHRN, ZDHHC24, ZNF408, ZNF513
